Disease: polycythemia
Species: Rattus norvegicus
Database: Rat Genome Database disease ontology annotations
Description: A bone marrow disease characterized by an increased number of red blood cells in the bloodstream resulting in thicker blood and reduced blood flow.
Identifier: DOID:8432
Synonyms: erythrocythemia; erythrocytoses; Erythrocytosis; polycythemias
Parent terms: is a bone marrow disease; is a hematopoietic system disease
Child terms with annotated genes: hypermanganesemia with dystonia 1 (1); primary polycythemia (19)
Evidence codes: IEP expression pattern; ISO sequence orthology

Genes annotated directly (20):
- Ace (angiotensin I converting enzyme): treatment, ISO PMID:18339134
- Alpl (alkaline phosphatase, biomineralization associated): ISO from ClinVar PMID:15135428
- Egln1 (egl-9 family hypoxia-inducible factor 1): ISO PMID:16407130; ISO PMID:21828119; ISO PMID:21933857; 2 more
- Epas1 (endothelial PAS domain protein 1): ISO PMID:18650473 | susceptibility, ISO PMID:25792003
- Epor (erythropoietin receptor): IEP PMID:27587253; ISO PMID:11158582; ISO from CTD PMID:16484586; 1 more
- Fbn1 (fibrillin 1): ISO from ClinVar PMID:25741868
- Gata1 (GATA binding protein 1): IEP PMID:27587253
- Gh1 (growth hormone 1): ISO from CTD PMID:15161484
- Hba-a1 (hemoglobin alpha, adult chain 1): ISO from CTD PMID:1634355; ISO from ClinVar PMID:2227935
- Hba-a2 (hemoglobin alpha, adult chain 2): ISO from ClinVar
- Hbb-b1 (hemoglobin, beta adult major chain): ISO from ClinVar PMID:10722117; ISO from CTD PMID:1117598; ISO PMID:4719677
- Jak2 (Janus kinase 2): ISO PMID:15793561; ISO from CTD PMID:17267906; ISO PMID:19413997
- Med12 (mediator complex subunit 12): ISO from ClinVar PMID:25741868
- Myrf (myelin regulatory factor): ISO from ClinVar PMID:25741868
- Nf1 (neurofibromin 1): ISO from ClinVar PMID:10712197
- Proc (protein C, inactivator of coagulation factors Va and VIIIa): ISO from ClinVar PMID:25741868
- Serpine1 (serpin family E member 1): IEP PMID:9405184
- Sh2b3 (SH2B adaptor protein 3): ISO from ClinVar PMID:25741868
- Slc30a10 (solute carrier family 30, member 10): ISO from CTD PMID:22926781
- Vhl (von Hippel-Lindau tumor suppressor): ISO from ClinVar PMID:15642680; ISO PMID:16210343

Further genes annotated to more specific terms (10):
- Bcl2l1 (Bcl2-like 1)
- Bpgm (bisphosphoglycerate mutase)
- Cd36 (CD36 molecule)
- Elane (elastase, neutrophil expressed)
- Epo (erythropoietin)
- Fbln2 (fibulin 2)
- Glra2 (glycine receptor, alpha 2)
- Gsr (glutathione-disulfide reductase)
- Gstm1 (glutathione S-transferase mu 1)
- Hfe (homeostatic iron regulator)
